# BNC1 (basonuclin zinc finger protein 1)

Organism: Homo sapiens
Source: ChEA3 tissue library, osteoblast
Content: genes co-expressed with the factor in samples of this tissue

Co-expressed genes (300):
TRMT6, TSN, ZW10, CDC23, NOL11, CSE1L, RAD18, CCT2, CDC7, POLE3, ZWILCH, CSTF2, MSH2, SAMM50, EIF2S1, CDC6, POLA1, SLBP, WDHD1, CCT6A, TCP1, MAPRE1, MRPL15, GLO1, PRIM1,
BLM, RFC3, MCM10, POLR1E, CCT5, YWHAQ, PA2G4, MCM3, PSMD11, CYB5B, PARP2, EXOSC9, POLE2, PPP2CA, SAE1, SF3A3, CDC5L, HAUS2, STMN3, KIF5C, FARSB, PDSS1, YWHAE, PINX1, MELK,
LIN9, ACTL6A, MTFR1, CCT8, CDCA7, PRMT5, CCDC138, MTFR2, CEP72, CCNE2, SEPHS1, NUP107, MCM6, SSRP1, MPDU1, EIF1AX, GSTCD, WDR76, POLA2, MTHFD1, TUBB, KARS1, ILF2, DDIAS, DHX15,
UMPS, ORC1, SUMO3, DTL, BYSL, PSMB2, UTP4, TUBA1C, ADISSP, PSME3, DCPS, KDM4D, ATP5F1B, VTA1, ZNF530, RAD51, HDAC2, RAN, IMMT, CSTF3, NUFIP1, XRCC6, FANCB, CPSF3, PSME3IP1,
SNRPA, E2F2, UBE2N, JPT1, CCT3, COPS3, DSN1, HMBS, APEX1, FAM111B, PNO1, DNAJC9, HNRNPK, H2AZ1, CYRIB, ODC1, E2F1, TIMELESS, LYPLA1, XRCC5, HMGN2, TUBA1B, GINS3, LRRC20, RRM1,
CDC25A, TUBB4B, CHAF1B, PDCD2L, NUP188, RAD54B, MASTL, EXO1, EPOP, DHFRP1, PSMD1, UTP18, CDC45, PPAT, PCNA, GINS2, MTCH2, CCT7, TOPBP1, KLHL23, MACROH2A2, SRSF3, MCMBP, HNRNPAB, RFWD3,
BUD13, MRTO4, USP39, DNAJC8, MED27, WBP11, NUP88, POLDIP2, SMC1A, STIL, DOLPP1, TRAIP, CIP2A, ATAD2, ECT2, MCM4, PDXP, NCAPH, CCDC77, NR2C2AP, MRPS35, RAE1, ERCC6L, ATIC, C4orf46,
USP10, INTS7, BRCA1, FANCD2, PAK1, TRA2B, NIP7, PPIL1, RPA1, FANCI, STMN1, FIRRM, RHBDL3, TEDC2, INTS14, RBMX, S100A16, YEATS4, PTGES3, HELLS, GNL3, ZWINT, PIERCE1, SAAL1, SRSF1,
PPIA, RAD54L, ASF1B, MRPL37, EZR, NUP93, ZC3HC1, COIL, PRPF4, MRPL24, HSF2, WRAP53, DARS2, RPL7L1, APEX2, EIF3I, TEC, CHEK1, KIF21B, PRPF19, TTK, MRPL3, RRP36, EIF2B3, MRM2,
CENPO, HROB, DKC1, MCM7, POLR2D, NDC1, EBNA1BP2, COPZ1, TCF19, MCM2, PPP2R5D, WWC1, VDAC3, TUBG1, CKAP2L, DEPDC1B, NAP1L4, NCAPD3, NOLC1, NUBP1, MLH1, RPA2, RACGAP1, URM1, KIF24,
SLF1, CTNNBL1, MAP7D2, GINS4, RFC5, EIF6, CHRNA5, PUDP, PGBD1, GINS1, AIFM1, PAICS, TDP1, SUV39H2, MYBL2, HSPA14, AUNIP, RPAP3, SNRNP25, CENPP, TIMM23, RBBP7, ISOC1, FXN, POLD3,
CDC123, HASPIN, TCOF1, FOXRED1, FASTKD3, TAGLN2, IDH3A, JPT2, COQ3, PSMD6, KPNA2, RALY, DAP3, NUDC, TFAM, MCM5, ENOPH1, BRIP1, CS, SLC25A5, MAD2L1, MIS12, RFC2, TIMM50, MRPL35
